mRNA_POU5F1_20526341
Homo sapiens, Harmonizome dataset ESCAPE Omics Signatures of Genes and Proteins for Stem Cells

Study: PMID:20526341
Set type: PubMedID
Association: gene-PubMedID associations by PubMedID of publication reporting gene signature
Measurement: association by data aggregation

Positive association (641):
AASS, ABHD12B, ABHD17B, ACAP1, ACOX2, ACSM3, AEBP2, AGO1, AGO3, AHSP, AIFM1, AIG1, AK2, AKAP7, ALDH3A2, ALDH7A1, ALG3, ALG6, AMT, ANKRD24, ANKRD35, APOM, ARAP3, ARHGAP22, ARL4A,
ASTN2, ATG3, ATG4C, ATP5MC1, ATP6V0E2, ATRIP, AURKA, AZIN1, B3GAT1, BAIAP2L2, BBS4, BCL11A, BCOR, BEND3, BLCAP, BLM, BNC2, BOLA2, BRINP1, BTD, C1orf116, C1orf74, C22orf15, C2CD5, C2orf15,
CA14, CA4, CACNG6, CADPS2, CAMKV, CAPN11, CASP3, CBR3, CCDC172, CCDC24, CCL5, CCM2L, CCNA1, CCP110, CD19, CD24, CD320, CD52, CD79B, CD83, CDC25A, CDCA7, CDCA7L, CEACAM1, CEBPZ,
CEMIP, CENPM, CENPO, CENPU, CES3, CFAP95, CH25H, CHAF1A, CHCHD3, CHEK2, CHGB, CHN1, CHST13, CHST4, CHST8, CIDEB, CKMT1A, CKMT1B, CLC, CLDN10, CLEC2D, CLPSL2, CLYBL, CNIH3, CNMD,
COA7, COBL, COPS7A, COQ8A, CORO1A, CPM, CPT1A, CRELD2, CSAG1, CSAG2, CSAG3, CSTF3, CTCFL, CXCL12, CXCL5, CXCL6, CYB5A, CYB5D1, CYP2J2, CYP2S1, CYP4X1, CYTL1, DACT1, DAZL, DCLK1,
DDIAS, DDX25, DDX39A, DDX46, DDX60, DET1, DIAPH2, DIDO1, DKC1, DNAJB6, DNAJC12, DNMT3B, DOCK2, DPPA2, DPPA4, DPPA5, DPY30, DPYSL3, DRAXIN, DSCC1, DTL, DUT, E2F7, EAF2, EBPL,
ECHDC1, ECPAS, EDNRB, EIF2B2, ELP6, EMG1, ENO2, EPB41L4B, EPHA1, EPHX2, EPHX3, ERCC6L, ERVK-6, ETV4, ETV5, EVA1C, EXO1, EXOSC2, EXOSC5, FAAH2, FABP6, FAM111A, FAM124B, FAM133A, FAM162B,
FANCD2, FASTKD2, FCGBP, FGF19, FGFR4, FHDC1, FLVCR1, FOXD3, FOXN3, FRAT2, FXYD5, GABRP, GAL3ST3, GAP43, GART, GCNT2, GDF3, GEMIN6, GHDC, GINS2, GLDC, GLIPR1L1, GLS2, GNA14, GOLT1A,
GPM6B, GPR160, GPR176, GPRC5B, GRM4, GSDMD, GYG1, H2AC25, H2AC6, H2AJ, H4C12, H4C8, HAGHL, HAS3, HCLS1, HCP5, HELLS, HEMK2, HERC5, HEY1, HK1, HLA-DOA, HLA-DPB2, HMGB3, HMGN5,
HMOX1, HMX2, HNRNPA1, HSD11B2, HSD17B4, HSPA4, HSPA9, HTR3A, HTR7, ICAM3, IDO1, IFI44, IFI6, IFIH1, IFIT1, IFIT2, IFIT3, IGSF21, IGSF5, IL17RB, IL23A, IMP3, IQGAP2, IQSEC2, ISG15,
ITFG2, ITPK1, ITPR2, IVD, IZUMO2, JADE1, JARID2, JAZF1, KARS1, KATNB1, KCND2, KCNN2, KCNQ2, KCNS3, KDM2B, KDR, KLF4, KLHDC9, KLHL12, KLHL3, KLRG1, KPNA6, L1TD1, L2HGDH, LAMA3,
LCK, LCN15, LDHD, LEFTY1, LIAS, LIM2, LINC00239, LIPA, LMO4, LOC387820, LOC389895, LOC554206, LONP1, LRAT, LRFN5, LRIG1, LRRC26, LRRN2, LRRTM1, LYAR, LYSMD2, MAD2L2, MAGEA4, MANSC1, MAP4K1,
MAT2A, MAT2B, MCM2, MCM3, MCM4, MCM5, MCM7, MCOLN2, MDN1, MEA1, MEGF10, METTL13, MGC24103, MIAT, MIX23, MKRN1, MNS1, MOCS1, MPP1, MRAP2, MRM2, MRM3, MRPL16, MRPL34, MRPS16,
MRPS9, MRS2, MSC, MT1A, MT1E, MT1F, MT1G, MT1H, MT1IP, MT1X, MTA3, MTHFD1, MTPAP, MUTYH, MX1, MYCN, MYH2, MYO5C, NANOG, NAP1L3, NASP, NAT10, NDUFAF6, NDUFAF7, NECAB1,
NECTIN1, NEK3, NFYC, NIFK, NLGN4X, NME1, NMNAT2, NMNAT3, NOL6, NOP16, NOP56, NPY5R, NQO2, NR5A2, NRROS, NSG1, NUP210, NUP35, NUP50, OAS2, OASL, OGDHL, OLFML3, OMA1, OR2A9P,
ORC1, OSBPL10, OVOL2, PACSIN1, PAK1, PAK1IP1, PANK2, PARD6A, PARM1, PARP1, PARP12, PCDH11X, PCDH18, PCED1B, PCNX2, PCP4, PDCD2, PDCD2L, PDZD2, PDZD4, PFAS, PGBD5, PHB1, PHC1, PHF5A,
PHLPP1, PIERCE1, PIF1, PIM2, PIMREG, PITPNC1, PKD1L2, PLA2G3, PLA2G4C, PLAAT3, PLAAT4, PLD5, PLEKHG4, PLP1, PLPP3, PMAIP1, PMEL, POC1A, PODXL, POLA2, POLE2, POLR2D, POLR2L, POLR3G, POU5F1,
POU5F1B, PPAN, PPIL1, PPM1B, PPP2R2B, PRDM14, PRIM1, PRKAR1B, PRKCB, PRMT6, PRODH, PROK2, PSMA2, PSMB10, PSMB8, PSME3, PTCD2, PTGES3, PTPN2, PTPRZ1, PTRH1, PYCR2, QTRT2, RAD51AP1, RASD2,
RASL11B, RBPJ, RBPMS, RCC2, RDM1, RFLNB, RGN, RGS2, RIDA, RIMKLA, RIMS4, RMI2, RMND5B, RND2, RND3, RNF138, RPA3, RPF2, RPL36A, RPL6, RPP25, RPRML, RPS24, RPS7, RPUSD3,
RTL9, RTN4IP1, RUVBL1, SALL2, SAPCD2, SCAMP5, SCG3, SCGB3A2, SCNN1A, SCO1, SEC14L5, SELENOV, SEMA3A, SEMA4B, SEMA4D, SEMG1, SEPHS1, SEPSECS, SEPTIN2, SFRP2, SFXN2, SH2B3, SH3GL2, SHPK, SIRT5,
SKA3, SLC15A3, SLC16A10, SLC22A2, SLC22A23, SLC27A2, SLC30A1, SLC30A3, SLC35A5, SLC37A1, SLC39A8, SLC4A11, SLC51A, SLC52A1, SLC7A2, SLC7A3, SMAD7, SMARCA2, SMIM7, SMN1, SNHG4, SNRPD1, SNRPN, SNTB1, SNURF,
SOHLH2, SORL1, SOX2, SP4, SPARCL1, SPRYD4, ST6GALNAC4, ST7, ST8SIA5, STAMBPL1, STEAP2, STK36, STOX2, SULF1, SUOX, SURF6, SUSD3, SYT6, TARS1, TBC1D16, TBXT, TCL1B, TEAD4, TENT5B, TERF1,
TET1, TEX10, TEX14, TFAP4, TFB2M, TFF3, THBS2, THY1, THYN1, TICRR, TIMM10, TIMM8A, TIMP4, TMEM106C, TMEM125, TMEM126A, TMEM132D, TMEM138, TMEM145, TMEM177, TMEM63A, TMSB4Y, TMT1A, TNFRSF8, TNMD,
TOM1L1, TOX, TP53, TPCN2, TPST2, TRAF3IP2, TRERF1, TRIB1, TRIM22, TRIM25, TRIM54, TRIM71, TRIML2, TSEN2, TSHZ3, TTC29, TTC31, TYMSOS, TYSND1, UBR5, UCKL1, UGP2, UGT8, UNG, USP37,
USP44, USP9X, UST, UTF1, VASH2, VAV3, VCAN, VCPKMT, VSNL1, WDHD1, WDR12, WDR35, WDR4, WDR74, WSCD1, XPO1, XRCC3, ZBTB3, ZDHHC22, ZDHHC23, ZFHX2, ZFP69B, ZIK1, ZNF101, ZNF18,
ZNF239, ZNF30, ZNF398, ZNF425, ZNF462, ZNF483, ZNF525, ZNF586, ZNF589, ZNF649, ZNF696, ZNF721, ZNF770, ZNF93, ZSCAN10, ZSCAN2

Negative association (1092):
CD63, RASGRP1, CNTNAP2, HERPUD2, AMHR2, NEXN, KBTBD11, ANKMY2, FGF17, OSTF1, DDIT4, NDN, GMPR, MTA2, CTH, PFKP, DUSP3, SOWAHC, TWSG1, VIM, PPP3CC, SRPX, GPER1, CNTFR, CDC42EP4,
ZHX2, IGFBP2, GALNT18, MXD4, BARX1, RAP2A, HHEX, COLGALT2, MARCKS, PRR5, SDC4, MGAT3, TCERG1L, KRT75, MIR22HG, TIMP3, USP3, SLITRK3, CAV2, PTPRF, RGS16, MYH9, MIXL1, VAMP5, MANEA,
CAMK2N1, SLC35F5, KCNG1, SLC35F2, FNDC5, IER3, HDAC9, CST1, GADD45A, RBP1, COL1A2, KLF9, STAT4, AP3B2, BIRC7, HES4, DNAJB2, CERS6, ID1, FBXL2, PCOLCE2, PERP, PIP5K1C, DUSP1, RTN4RL1,
FKBP9P1, BGN, EMX1, SLC7A7, KISS1, GDF15, KIT, MAF, CTBS, GSC, C5, ATP2B4, ALKAL1, WNT2B, RBM24, BMF, DLGAP4, ELF1, LSAMP, APOBEC3F, GATM, SMARCD3, TIPARP, TMTC2, CLIC6,
PGF, ITGA5, TGM2, TBX3, ARHGEF3, CASK, NBPF10, ANXA8L1, VGLL1, CDX1, AKAP12, RASL12, KRT17, MYT1, CCDC32, SLC2A12, AGL, S100A3, CST3, TPM1, LOC440864, ADAM19, SENP7, STC1, ANXA2,
MAP1LC3C, TLE2, GATA3, MFAP4, ASXL1, CDC42EP5, SHANK3, SHB, DDAH2, OPRL1, SFXN1, EDN1, TNNT1, RHPN2, TANC1, DNAJB9, STIM1, HAS2, INPPL1, GRP, ROR2, RHBDF2, TTYH3, HSPB1, AHNAK,
PTCHD1, ASPH, TRIO, TSPO, WARS1, CAP2, SFN, HSPA2, PRR16, VWA1, CRABP2, ANKDD1A, ZSWIM5, SLC12A2, IRS2, NXN, NBPF20, CCNG2, FGF18, MAN2B2, YPEL5, PPP1R13L, GPSM2, BCYRN1, CCND3,
INPP4B, FUT8, RAB11FIP3, RPS6KA2, MAGED2, DSP, RFPL3, LIPG, S100A16, SPANXC, UNC5A, ARHGAP24, SMOX, SVEP1, PHLDA2, TIMP2, COL7A1, STK3, RBMS2, CUEDC1, MAP1LC3B, EML3, SLCO2A1, NRP2, CTSB,
ITPRID2, CRIP2, DKK2, JAG1, NOX4, DENND2B, PLOD2, CDC50A, RAP2C, PTGS2, UBE2J1, SNORD13, CYP26A1, COL5A1, DDIT4L, ENPEP, PRICKLE2, GAS6, CYGB, LEPR, CSNK1D, RXRA, ELF4, HS3ST2, RNF24,
TBC1D9, TNFSF4, THRA, DPY19L1, ALDH1A3, EMP1, COL4A6, CX3CL1, PRSS23, ANXA2P1, HABP4, MBNL2, LINC00479, TMEM41B, SULF2, NFKBIZ, ADGRL2, SMAD5, CEBPD, INPP1, SPARC, STX12, WDR1, BIRC2, PLAC9,
KLHL22, AKAP13, SERTAD4, TMEM135, ALCAM, LRRC8A, HS3ST3A1, ACTN1, VGLL3, EFHD1, ENC1, EPHA4, DUSP10, DIO3, AXL, ASB5, IVNS1ABP, NTNG1, FOXK1, FREM1, TMEM88, SERHL2, CAVIN1, COL5A2, STARD10,
PLXNB2, BACH2, MYCT1, NHERF1, GAB2, SELENOM, ST3GAL6, SCHIP1, SEZ6, MYH11, APBB2, SDK2, GPSM1, CYP24A1, PLSCR4, DERA, HLA-B, NFIB, ME3, ULK1, CDC42EP3, NRG1, EEF1A2, YAF2, IQGAP1,
TDRD7, TACSTD2, CTHRC1, SNX25, FBXW4, LOXL1, CACNB3, DUSP5, MT2A, FZD2, TNFRSF19, LGALS8, ODC1, CLIP1, MEIS2, MERTK, PALLD, RRAGD, ZNF385D, GJA5, SESTD1, SLITRK5, IDS, RAB20, FOXJ2,
ERP27, CADM4, LRRC3, BNIPL, SPANXA2, SOX15, MSMO1, TM4SF1, CANX, NPR2, PIEZO1, EBI3, MLPH, AMOT, SRPX2, SH3GLB1, JPH2, TAGLN, NBPF11, FAAP20, C19orf12, COL11A1, MIR1915HG, TIMP1, NKD1,
DKK4, TAGLN2, IRX3, ARMCX3, TESC, EMILIN2, TRH, ELMO1, MTMR6, NUMB, NPPB, QPCT, MAMLD1, CAPN2, CAST, PRNP, DDR1, CYP1B1, RGS10, SOCS3, CALD1, PDIA5, LRRC3B, CD248, HYCC2,
MSRB3, RNASE1, TIPE1, IRF2BP2, SLC40A1, GADD45B, MYL7, SLC1A1, RAB11FIP1, MAGED1, ZBTB33, FZD7, SERINC1, BMP4, ARMC7, RAB6B, BMP1, LRIG3, GAS7, PACS1, ABHD8, CTSZ, ZSCAN4, CFLAR, SYT4,
FRZB, LHFPL6, IRF1, SLC35A3, CLCF1, IGFBP3, ADD3, PTK7, DDHD2, CFAP58, SPCS3, TNFRSF10A, IRS1, GRIN3B, BTG3, SLC24A3, MSX2, SIPA1L2, DYRK2, BMPR2, TMEM40, SLC4A7, EGLN1, TPK1, ARSI,
CPE, RAB32, CAMK2D, SOX11, F2RL1, FTH1P12, SLC7A14, IQCN, CSK, S100A6, RASL10B, CDH13, ZMYND11, NPSR1, TBC1D2, PCDHB8, FOXC2, NTN4, PLS3, SOX9, DACT3, MRGPRF, FOXQ1, BLOC1S6, STMN2,
C1QTNF6, EFHD2, PLAUR, KRT80, FOXA2, DNAJC15, NMT2, NT5C2, CMTM3, MAGI3, OLFML2A, CGNL1, SLITRK4, GNAS, LGALS1, MXRA5, RUNX1, MAFB, SERHL, PTPRD, CASTOR3P, VPS54, SH3RF2, LRRC42, SAT1,
FJX1, CPD, NTN1, ABTB3, FARP1, DOCK7, ITGA2, CFAP410, PDGFC, ALDH1A1, NMRK1, MMP15, NUAK2, ATP7B, SLC2A3, FOXP4, TSPAN9, PRRG1, AMFR, WTIP, MSX1, TEK, COL1A1, CPNE3, FBXO2,
SERPINE2, CLDN3, CAV1, CCDC81, EFNB2, HES1, PAM, DAB2, ARHGAP10, NDST1, KCNK1, SMAD3, MYL9, NRIP1, SMAD6, CSRP1, P3H2, PHC2, FBXO34, ITGB2, TACC1, NUAK1, TGFB3, HSPB8, GAD1,
ARHGDIB, RPL23AP7, AKT1, SOX17, CSF1R, COBLL1, SLC3A2, TMEM263, TANK, SYT7, MIR9-1HG, LAYN, ARHGDIG, PITX1, IL6, AFF3, NCOA6, DLG5, SEC31A, PPM1K, RUNX3, ANKRD6, ADA, TMOD1, ITGAV,
MFAP2, POMT1, HNMT, NAV1, NRP1, SH3BGRL3, VAMP8, ETNK1, CDC42EP1, CCKBR, AKR1C2, KCNF1, EXT1, RRAS, LOXL4, MXRA7, ADARB1, SST, MMP2, ANKS1B, ACTA2, EFNA1, ITGB1BP1, RBM20, NEBL,
F2R, ZDHHC9, FBLN2, CYP27A1, CRIP1, LGI1, FN1, RRAGB, TMSB10, LSP1, DNER, SCIN, BTBD6, DACT2, MAB21L2, ACTA1, FAM89B, TPM2, SRXN1, PRKAG2, CDA, MSI1, F3, SLC20A2, OTX2,
NDEL1, TRAM2, GARIN1B, EHD3, MESP1, FAM43A, TNC, AMY1A, JUNB, CST6, DLX5, KIF5C, BCAR3, FZR1, ID3, P4HA2, SPRY2, CALCR, NES, SH3BGRL2, RNF103, C8orf58, AMY1B, PPL, NR0B1,
SLC16A3, ANLN, SH3BP4, PPFIBP1, TAFA2, TNFAIP8, ZC3H12B, ADORA1, ABCD1, ATP6AP1, CBLN2, CCDC50, PDLIM3, CDH24, FAM177A1, NQO1, GDI1, SEPTIN10, DSC2, CDK6, FGF8, PDGFRB, LRRC2, CDRT4, HACD1,
COL9A2, RDX, FYN, MAP4K4, USP46, ANXA1, RELN, HS6ST2, TTC3, PAPPA, TFPI, PDE4B, CNN3, LEPROT, A4GALT, RAP2B, ARK2C, PROS1, LBH, CCND2, ARID5B, HBEGF, LIFR, SPANXB1, ZSWIM6,
EFEMP2, MAP3K1, HAPLN1, CD151, PTGES, HAND1, RAB11FIP5, SEMA3F, DKK1, PKNOX2, COL8A1, CSMD1, LIX1L, TCEA3, MALT1, MID1IP1, COL13A1, CRLF1, TUFT1, RNF11, SYT17, TP53TG1, CASZ1, ABHD3, LZTS1,
TMEM123, PITX2, TRPM2, CDKN1C, ARSD, PARP11, BTG2, PDLIM1, ACOX3, THBS3, RALB, SLC9A9, MATN3, RBMS1, SNAPC1, ST8SIA4, TBC1D20, YRDC, GLIPR1, APOA2, LTB, FOXC1, GLRX, CGN, BEAN1,
COCH, CALB2, TMED5, EHD1, KATNAL1, GPX7, RGS20, ATF3, FYTTD1, ACKR2, ASS1, DUSP4, APLNR, S100A4, SFRP1, COL4A1, ADGRG1, CTSH, CBFB, SEPTIN4, PXYLP1, GPRC5C, FZD8, ADGRA2, GPRC5A,
FOXL2, ATP9A, RAB5B, CCDC3, BAG3, SERTAD2, PKP2, L1CAM, PARVA, MMP23A, CNKSR3, OGFRL1, PCDH20, ZNF823, MOSPD1, FURIN, SH2D4A, CITED2, LIN7B, ZNF185, COMMD3, MN1, TSPAN7, TGFB2, PLXNA1,
MACROH2A1, GCNT1, TCIM, UGCG, TMPRSS13, NME8, NEDD9, SOX18, PPME1, CES1, MYO1D, ADM, SLC66A2, SLC44A2, IL13RA1, ARHGEF17, BIN1, ARSB, GYPC, ARL6IP6, ACTC1, C1orf198, ETNPPL, RHOC, BCAT1,
NFE2, CCND1, RCN3, CXCR4, PREX1, SNX16, RARB, TNFRSF21, LAMA1, JUP, OPTN, PCDH10, LYL1, SULT1C4, MICAL2, RAB22A, ELF3, JUN, MAP3K8, PTMS, GATA4, ADCY6, NTF3, CDH2, PXDN,
CDH6, CNN1, CDH11, PDE4D, NEK6, CPA4, TTC13, ANGPT2, ENTPD4, GLIS3, GATA6, PLAU, COX7A1, ZFAND3, GREM1, ADAMTS1, CAMTA1, ME1, KDELR3, MGST2, ISL1, CIDEA, ACE2, RUSC2, SVIL,
S100A13, LPAR1, IL32, CHST9, TJP1, IGFBP4, MYL4, TFPI2, TUBB2A, MMP11, CCDC92, PSTPIP2, TNNT2, BTBD3, ARID3A, RALGDS, COL18A1, CLCC1, KCNK12, TSC22D2, OSR1, RGL1, ABCA7, SMYD2, IL11,
FLRT3, FAM222A, SPOCK2, SETBP1, PMP22, MMP7, INA, HERPUD1, CDKN2A, ELL2, CCN2, FGFR3, ID2, SLIT2, COLEC12, LAMC3, KCNK17, ELOVL2, DIPK2A, DCBLD1, LIMS2, LRP10, CEP55, MAP1LC3A, S100A11,
ANTXR1, CHST3, GPR161, LGALS3, PPM1H, PITPNM1, CDKN2B, TICAM1, CTSV, ARL6IP5, TGFBR3, PLAC8, SERPINE1, BMP2, KCNA5, COL4A2, NNAT, PNMA2, DLK1, HDGF, ANKRD1, PLCE1, ABCC3, TMEM14A, ZNF792,
SH3GL3, GPR37, CACNA1I, LPP, FZD4, ACTN4, HES2, TSC22D1, ZNF702P, ARHGAP21, FEZ1, TNNC1, TUBB3, LBR, MARCHF3, TMEM54, ARHGAP28, HACD2, TXNIP, TNF, MXRA8, OLR1, RHOB, FST, MMP9,
FBN2, ANXA3, COG6, MYO3A, ZMIZ2, SLC2A14, CCN1, GNG11, MAMDC2, SLC35B2, SLC9D1, PDLIM7, ZDHHC18, GDPD5, GNG10, UCN2, BNIP3, DACH1, ADGRG2, ST3GAL5, EFNB1, SEMA5A, TXNRD1, MEIS3, ALPK2,
TNFRSF11B, IL1RAPL1, PRKCH, SPAG9, KCTD13, MMP14, CDKN1A, TGFB1I1, OXTR, EYA2, PRSS35, EOMES, MAOA, MACIR, APAF1, LAMA5, RDH10, TRIM47, ARL2BP, IGFBP7, MOXD1, NBL1, BCL7C, SRC, MLLT11,
CD44, RAB40B, PKM, COL4A5, THBS1, CLTB, USP38, ATP12A, HLA-DRB4, RASSF1, ICAM4, RAB17, KIFAP3, C1orf21, DKK3, RHOBTB3, EFS, KIAA1671, DYNC1I1, KDELR2, VWF, NECAP2, SYNGR1, LIMS1, PLXNA3,
APOBEC3G, SELENOP, CLDN23, B4GALT1, RCN1, CCDC126, GJA4, TWIST1, CPZ, EPHA2, FHL3, PALM, CER1, PLXNA2, IER5, LEMD1, CROT, TCEAL9, FBLN1, NCOR2, CXCL14, PTGER4, PFKFB3, TBL2, PRDM1,
RIN2, FSTL1, VLDLR, CD99, FXYD6, TSPAN12, PON2, CMTM7, LAMP2, ADAMTS9, SPON1, PTPRM, PCDH7, RNASE4, NDRG4, MACROH2A2, MFAP5, IER5L, PICALM, RAI1, ARL6IP1, LHX1, LMNA, NFKBIA, MAGEB3,
GPC1, PEG10, FLRT2, PRKACB, NANOS3, CSNK1G1, FOLR1, SLC1A3, KLK6, NEDD4, IGFBP5, TRIP10, STK40, CLDN11, TSPAN3, CRIM1, PPT2
